GO term: otic vesicle formation
Species: Rattus norvegicus
Database: Gene Ontology annotations
Description: The process resulting in the transition of the otic placode into the otic vesicle, a transient embryonic structure formed during development of the vertebrate inner ear.
Identifier: GO:0030916
Synonyms: otocyst biosynthesis; otocyst formation
Parent terms: is a epithelial tube formation; part of otic vesicle morphogenesis
Aspect: biological process
Evidence codes: ISO sequence orthology; ISS sequence or structural similarity

Genes annotated directly (2):
- Sox9 (SRY-box transcription factor 9): acts upstream of or within, ISO | involved in, ISS
- Tcap (titin-cap): involved in, ISO

Genes annotated directly: acts upstream of or within, ISO (5):
Fgf10 Fgf3 Fgf8 Fgfr2 Hesx1
